Compounds and their targets, DGIdb
Organism: Homo sapiens

GSK618334: SPHK1 (TTD)
PMID27539678-Compound-10: SPHK1 (TTD)
PMID27539678-Compound-11: SPHK1 (TTD)
PMID27539678-Compound-14: SPHK1 (TTD)
PMID27539678-Compound-4: SPHK1 (TTD)
Sulfonamide derivative 17: SPHK1 (TTD)
Imidamide derivative 1: SPHK1 (TTD)
Methylbenzenesulfonamide derivative 1: SPHK1 (TTD)
PMID27539678-Compound-3: SPHK1 (TTD)
PMID27539678-Compound-7: SPHK1 (TTD)
2-piperidine thiazole derivative 1: SPHK1 (TTD)
PMID27539678-Compound-13: SPHK1 (TTD)
PMID27539678-Compound-17: SPHK1 (TTD)
PMID27539678-Compound-6: SPHK1 (TTD)
PMID27539678-Compound-9: SPHK1 (TTD)
2-piperidine thiazole derivative 2: SPHK1 (TTD)
PMID27539678-Compound-12: SPHK1 (TTD)
PMID27539678-Compound-16: SPHK1 (TTD)
PMID27539678-Compound-8: SPHK1 (TTD)
COMPOUND 28 [PMID: 35439002]: SPHK1 (inhibitor; GuideToPharmacology)
SK1-I: SPHK1 (inhibitor; GuideToPharmacology)
COMPOUND 49 [PMID: 30889352]: SPHK1 (inhibitor; GuideToPharmacology); SPHK2 (inhibitor; GuideToPharmacology)
COMPOUND 60 [PMID: 30889352]: SPHK1 (inhibitor; GuideToPharmacology); SPHK2 (inhibitor; GuideToPharmacology)
COMPOUND 55 [PMID: 30889352]: SPHK1 (inhibitor; GuideToPharmacology); SPHK2 (inhibitor; GuideToPharmacology)
SLM6071469: SPHK1 (inhibitor; GuideToPharmacology); SPHK2 (inhibitor; GuideToPharmacology)
DIMETHYLSPINGOSINE: SPHK2 (DTC); SPHK1 (DTC); PRKCA (DTC)
OPAGANIB: SPHK2 (inhibitor; ChEMBL, GuideToPharmacology, TTD, TdgClinicalTrial); SPHK1 (TdgClinicalTrial)
ROME: SPHK2 (inhibitor; GuideToPharmacology)
COMPOUND 27D [PMID: 28231433]: SPHK2 (inhibitor; GuideToPharmacology); SPHK1 (inhibitor; GuideToPharmacology)
SLC4101431: SPHK2 (inhibitor; GuideToPharmacology); SPHK1 (inhibitor; GuideToPharmacology)
MP-A08: SPHK2 (inhibitor; GuideToPharmacology); SPHK1 (inhibitor; GuideToPharmacology)
PF-543: SPHK2 (inhibitor; GuideToPharmacology); SPHK1 (inhibitor; GuideToPharmacology)
COMPOUND 59 [PMID: 30889352]: SPHK2 (inhibitor; GuideToPharmacology); SPHK1 (inhibitor; GuideToPharmacology)
SLB1122168: SPNS2 (inhibitor; GuideToPharmacology)
SLF1081851: SPNS2 (inhibitor; GuideToPharmacology)
ASK-8007: SPP1 (inhibitor; ChEMBL)
SPRI3: SPR (inhibitor; GuideToPharmacology)
PHENYLTHIAZOL-2-AMINE: SPSB2 (DTC)
ABT-413: SPTBN1 (TTD)
MYRIOCIN: SPTLC3 (inhibitor; GuideToPharmacology); SPTLC2 (inhibitor; GuideToPharmacology)
